Organism: Homo sapiens
Source: miEAA, miRWalk GO mature

microRNAs (10):
hsa-let-7b-5p, hsa-miR-1225-5p, hsa-miR-124-3p, hsa-miR-155-5p, hsa-miR-197-3p, hsa-miR-26b-5p, hsa-miR-30a-5p, hsa-miR-335-5p, hsa-miR-346, hsa-miR-615-3p

microRNA set: GO0019388 galactose catabolic process
